microRNA set: GO0035329 hippo signaling cascade
Species: Mus musculus
Database: miEAA, miRWalk GO mature

microRNAs (13):
mmu-miR-124-3p, mmu-miR-141-3p, mmu-miR-149-5p, mmu-miR-15a-5p, mmu-miR-17-5p, mmu-miR-181a-5p, mmu-miR-223-3p, mmu-miR-26a-5p, mmu-miR-297a-5p, mmu-miR-31-5p, mmu-miR-324-3p, mmu-miR-34b-5p, mmu-miR-541-5p
